Relations of Homo sapiens TMEM139 in curated interaction databases, through Pathway Commons

TMEM139 interacts with ABHD16A (IntAct/BioGRID) [PMID 32296183]; AGTRAP (IntAct/BioGRID) [PMID 32296183]; APOL2 (IntAct/BioGRID) [PMID 32296183]; ATP6V0C (IntAct/BioGRID) [PMID 32296183]; BCL2L2 (IntAct/BioGRID) [PMID 32296183]; BCL2L2-PABPN1 (IntAct/BioGRID) [PMID 32296183]; CD151 (IntAct/BioGRID) [PMID 32296183]; CDS2 (IntAct/BioGRID) [PMID 32296183]; CLN6 (IntAct/BioGRID) [PMID 32296183]; CMTM5 (IntAct/BioGRID) [PMID 32296183]; CTSA (BioGRID) [PMID 32296183]; CXCL16 (BioGRID) [PMID 32296183]; CYB5B (IntAct/BioGRID) [PMID 32296183]; FAXDC2 (IntAct/BioGRID) [PMID 32296183]; HNRNPU (IntAct/BioGRID) [PMID 30021884]; KCNK1 (IntAct/BioGRID) [PMID 32296183]; MALL (IntAct/BioGRID) [PMID 32296183]; MARCHF5 (IntAct/BioGRID) [PMID 32296183]; MIP (IntAct/BioGRID) [PMID 32296183]; NAPB (IntAct/BioGRID) [PMID 32296183]; NEDD4 (IntAct/BioGRID) [PMID 35044719]; NINJ2 (IntAct/BioGRID) [PMID 32296183]; NKG7 (IntAct/BioGRID) [PMID 32296183]; NSG1 (IntAct/BioGRID) [PMID 32296183]; PLPP4 (IntAct/BioGRID) [PMID 32296183].
TMEM139 interacts with PMP22 (IntAct/BioGRID) [PMID 32296183]; RPS6KA3 (IntAct/BioGRID) [PMID 26186194, 28514442, 33961781]; SEC22B (IntAct/BioGRID) [PMID 32296183]; SFTPC (IntAct/BioGRID) [PMID 32296183]; SLC30A8 (IntAct/BioGRID) [PMID 32296183]; SLC35A1 (IntAct/BioGRID) [PMID 32296183]; SMCO4 (IntAct/BioGRID) [PMID 32296183]; SMURF2 (BIND/IntAct/BioGRID/HPRD) [PMID 15231748]; TMEM107 (IntAct/BioGRID) [PMID 32296183]; TMEM120B (IntAct/BioGRID) [PMID 32296183]; TMEM19 (IntAct/BioGRID) [PMID 32296183]; TMEM60 (IntAct/BioGRID) [PMID 32296183]; TRAF3IP3 (IntAct/BioGRID) [PMID 32296183]; TRIM68 (IntAct/BioGRID) [PMID 26186194, 28514442, 33961781]; UBIAD1 (IntAct/BioGRID) [PMID 32296183]; UPK1B (IntAct/BioGRID) [PMID 32296183]; VAMP5 (IntAct/BioGRID) [PMID 32296183]; YAP1 (IntAct/BioGRID) [PMID 35044719]; YIF1A (IntAct/BioGRID) [PMID 32296183]; ZFPL1 (IntAct/BioGRID) [PMID 32296183].